Set: PMC6078853-molce-41-7-695-suppl2.xlsx-Sheet1-Table S1 Genes Exhibiting Two-Fold Changes In Expression Between WT And CTCF KO Otocyst With FDR Less Than 0 05 CTCF
Species: Homo sapiens
Database: Enrichr library Rummagene transcription factors
Study: PMC6078853
Set type: gene sets mined from supplementary tables of open-access papers
Resource: https://rummagene.com/

Genes (253):
ACSL1, ACTL6B, ADAM11, ADD2, AFAP1, AJAP1, AKAP6, ALCAM, ANK2, ANO1, AP3B2, APC2, APLP1, ASIC1, ASIC2, ATP1A3, ATP6V0E2, B3GAT2, BCL11B, CACNA1B, CACNA1E, CADM1, CADM3, CADPS, CCSER2,
CDH6, CDHR1, CDK5R1, CELF3, CELSR3, CEND1, CHGA, CHRNA3, CHRNB2, CHST8, CLMP, CLNK, CLVS1, CMPK2, CNTN1, CNTN2, CNTN5, CORO2A, CPE, CPEB4, CRMP1, CRYM, CTSF, CYFIP2, CYRIA,
DCX, DISP2, DMXL2, DNM3, DPYSL4, DRAXIN, DSP, DST, DTWD2, DUSP8, EBF1, EDIL3, ELAVL2, ELAVL3, ELAVL4, EMX2, EPHA5, ESRRG, ESYT1, EYA2, FAM171B, FAM219A, FAM78B, GABBR1, GABBR2,
GABRB3, GALNT17, GAP43, GATA6, GDAP1, GDAP1L1, GFRA1, GNAO1, GNAT3, GNG3, GPM6B, GPRIN1, GRIA2, GRIK3, GRIN3A, GRM2, HECW1, HS3ST1, HSPA12A, HTR3A, INA, ISL1, ISL2, ISLR2, ITPK1,
KCNA6, KCNE5, KCNH1, KCNMB2, KIF1A, KIF5A, KIF5C, KLF7, L1CAM, LGI4, LRP11, LRRC55, LRRN3, MANEAL, MAP1A, MAP1B, MAP3K13, MAPK10, MAPK11, MAPK8IP2, MAPT, MARCHF11, MLLT11, MMD2, MMP24,
MOXD1, MREG, MTCL3, MYO16, MYT1, NAPB, NCAM1, NCAM2, NCAN, NDST3, NEFL, NEFM, NELL2, NEUROD1, NEUROD4, NEUROG1, NGFR, NHLH1, NHLH2, NPR2, NRCAM, NRG1, NRN1, NRXN1, NTRK1,
NTRK2, NTRK3, NTSR1, OLFM1, ONECUT1, ONECUT2, OTUD7A, P2RX3, PAK5, PAPPA2, PARP6, PCDH17, PCDH9, PCLO, PCP4, PCSK2, PDE2A, PDE4DIP, PEX5L, PHLDA2, PHYHIPL, PIP4K2B, PIRT, PLEKHA2, POU4F1,
POU6F2, PPP1R14A, PPP1R17, PPP1R1C, PRDM12, PRELID3A, PRKG1, PRPH, RAB3A, RAB6B, RALGDS, RBFOX3, REEP2, RET, RGS4, RIMS2, RIPOR2, RNASEL, ROBO2, RPRM, RTN2, RUFY3, RUNDC3A, RUNX1T1, SAMD5,
SCG3, SCN3B, SCN7A, SCN9A, SDK1, SERPINI1, SFXN3, SH3RF3, SHC2, SHISA6, SHOX2, SLC17A6, SLC1A2, SLC45A3, SLC9A9, SLCO4A1, SMPD3, SNAP25, SNAP91, SNCG, SPOCK1, SRRM4, SST, ST18, STMN2,
STMN3, STXBP1, SV2A, SYN1, SYN2, SYP, SYT11, SYT13, SYT2, TAGLN3, TBX3, TDRKH, THSD7A, THSD7B, TMEM163, TMEM178B, TMTC2, TPPP3, TRHDE, TRPA1, TRPV2, TTLL7, TUBB3, UNC79, VGLL2,
WSCD2, XKR4, XKR7
